lipid droplet organization (GO:0034389)
Mus musculus, miEAA, GO Annotations indirect mature

microRNAs (45):
- mmu-miR-10a-5p
- mmu-miR-10b-5p
- mmu-miR-1195
- mmu-miR-1199-5p
- mmu-miR-124-3p
- mmu-miR-139-5p
- mmu-miR-149-5p
- mmu-miR-1896
- mmu-miR-1946a
- mmu-miR-1970
- mmu-miR-24-3p
- mmu-miR-26a-5p
- mmu-miR-298-5p
- mmu-miR-3066-5p
- mmu-miR-3079-5p
- mmu-miR-3082-5p
- mmu-miR-3089-5p
- mmu-miR-30e-5p
- mmu-miR-324-3p
- mmu-miR-329-3p
- mmu-miR-339-5p
- mmu-miR-340-5p
- mmu-miR-362-3p
- mmu-miR-376c-3p
- mmu-miR-425-5p
- mmu-miR-453
- mmu-miR-466b-3p
- mmu-miR-466c-3p
- mmu-miR-466l-3p
- mmu-miR-466p-3p
- mmu-miR-5129-5p
- mmu-miR-5135
- mmu-miR-541-5p
- mmu-miR-546
- mmu-miR-599
- mmu-miR-665-3p
- mmu-miR-669n
- mmu-miR-693-3p
- mmu-miR-706
- mmu-miR-709
- mmu-miR-758-3p
- mmu-miR-759
- mmu-miR-7b-5p
- mmu-miR-804
- mmu-miR-876-5p
